Organism: Escherichia coli K-12
Source: Gene Ontology annotations
Aspect: biological process
Evidence codes: IMP mutant phenotype

Genes annotated directly (1):
- fes: acts upstream of or within, IMP PMID:8148617

GO term: enterobactin catabolic process
The chemical reactions and pathways resulting in the breakdown of enterobactin, a catechol-derived siderochrome of Enterobacteria; enterobactin (N',N',N''-(2,6,10-trioxo-1,5,9-triacyclodecane-3,7,11-triyl)tris(2,3-dihydroxy)benzamide) is a self-triester of 2,3-dihydroxy-N-benzoyl-L-serine and a product of the shikimate pathway.
Identifier: GO:0046214
Synonyms: enterobactin breakdown; enterobactin catabolism; enterobactin degradation
Parent terms: is a catechol-containing compound catabolic process; is a polyketide catabolic process; is a macrolide metabolic process; is a siderophore catabolic process; is a lactone catabolic process
